Stickler syndrome
Xenopus tropicalis, Alliance of Genome Resources disease annotations

A syndrome that is characterized by a distinctive facial appearance, eye abnormalities, hearing loss, and joint problems.

Identifier: DOID:0080046
Parent terms: is a syndrome; is a connective tissue disease
Child terms with annotated genes: Stickler syndrome 1 (1)
Evidence codes: IEA electronic annotation

Associated genes (4):
- col2a1 (collagen, type II, alpha 1): implicated via orthology, IEA based on COL2A1 (Hsa)
- col9a1 (collagen, type IX, alpha 1): implicated via orthology, IEA based on COL9A1 (Hsa)
- col9a2 (collagen, type IX, alpha 2): implicated via orthology, IEA based on COL9A2 (Hsa)
- col9a3 (collagen, type IX, alpha 3): implicated via orthology, IEA based on COL9A3 (Hsa)
